GO term: G protein-coupled dopamine receptor signaling pathway
Species: Canis lupus familiaris
Database: Gene Ontology annotations
Description: A G protein-coupled receptor signaling pathway initiated by a dopamine binding to its receptor on the surface of a target cell, and ending with the regulation of a downstream cellular process.
Identifier: GO:0007212
Parent terms: is a G protein-coupled receptor signaling pathway; part of cellular response to dopamine
Child terms with annotated genes: adenylate cyclase-activating dopamine receptor signaling pathway (6); adenylate cyclase-inhibiting dopamine receptor signaling pathway (4); phospholipase C-activating dopamine receptor signaling pathway (7)
Aspect: biological process
Evidence codes: IBA biological aspect of ancestor; IEA electronic annotation

Genes annotated directly (1):
- DRD5 (dopamine receptor D5): involved in, IBA; IEA

Genes annotated directly: involved in, IEA (4):
- GNAO1 (G protein subunit alpha o1)
- GNAI3 (G protein subunit alpha i3)
- DRD1 (dopamine receptor D1)
- SLC1A1 (solute carrier family 1 member 1)

Further genes annotated to more specific terms (10):
GNA15, GNAS, ADCY6, GNA11, GNA14, GNAI1, DRD3, DRD2, GNAL, DRD4
